Compound: CHEMBL253348
Species: Homo sapiens
Database: DSigDB
Evidence: PubChem bioassay activity

Targets (4):
- BCL2L1 (BCL2 like 1)
- CTDSP1 (CTD small phosphatase 1)
- MCL1 (MCL1 apoptosis regulator, BCL2 family member)
- PABPC1 (poly(A) binding protein cytoplasmic 1)
